increased circulating ammonia level
Mus musculus (genes given as human orthologs), Harmonizome dataset MPO Gene-Phenotype Associations

Link: http://www.informatics.jax.org/searches/Phat.cgi?id=MP:0005309
Set type: phenotype
Association: gene-phenotype associations from phenotyping studies of knockout mice
Measurement: association by various assays depending on phenotype

Genes (13):
OTC, ASL, CPS1, HNF1A, CA5A, NAGS, PCK1, BTD, OAT, SLC22A5, SLC7A7, ARG1, ASS1
